Organism: Homo sapiens
Source: Rat Genome Database disease ontology annotations
Evidence codes: EXP inferred from experiment; IAGP association of genotype and phenotype; IEP expression pattern; ISO sequence orthology

Genes annotated directly (16):
- SQLE (squalene epoxidase): ISO PMID:14684588
- SOAT2 (sterol O-acyltransferase 2): susceptibility, ISO PMID:11100118
- ALX4 (ALX homeobox 4): IAGP from ClinVar PMID:19692347
- CYP17A1 (cytochrome P450 family 17 subfamily A member 1): IAGP PMID:16381022
- ASPG (asparaginase): EXP from CTD PMID:12902918
- NEUROG3 (neurogenin 3): IAGP from ClinVar PMID:25741868
- UGT1A1 (UDP glucuronosyltransferase family 1 member A1): susceptibility, IAGP PMID:10498597; IAGP PMID:17593033; IAGP PMID:18081723
- PLEKHG2 (pleckstrin homology and RhoGEF domain containing G2): IAGP from ClinVar PMID:25741868
- ECHS1 (enoyl-CoA hydratase, short chain 1): IAGP from ClinVar PMID:25741868
- DNASE1L3 (deoxyribonuclease 1L3): IAGP from ClinVar PMID:25741868
- CCKAR (cholecystokinin A receptor): IEP PMID:15908333
- SREBF2 (sterol regulatory element binding transcription factor 2): ISO PMID:15062879
- CFTR (CF transmembrane conductance regulator): IEP PMID:12184527
- ALAS2 (5'-aminolevulinate synthase 2): IAGP from ClinVar
- SLC12A2 (solute carrier family 12 member 2): IAGP from ClinVar PMID:25741868
- APOE (apolipoprotein E): susceptibility, IAGP PMID:18296645

Further genes annotated to more specific terms (8):
PLA2G2A, HMGCR, SMAD4, ABCB4, ABCG8, CCK, GNAS, POT1

Disease: cholelithiasis
Presence or formation of GALLSTONES in the BILIARY TRACT, usually in the gallbladder (CHOLECYSTOLITHIASIS) or the common bile duct (CHOLEDOCHOLITHIASIS).
Identifier: DOID:10211
Synonyms: Cholelithiases
Parent terms: is a gallbladder disease; is a biliary tract disease
Child terms with annotated genes: cholecystolithiasis (9); choledocholithiasis (1); Gallstones (8)
